GO term: vascular associated smooth muscle cell development
Species: Homo sapiens
Database: Gene Ontology annotations
Description: The process aimed at the progression of a vascular smooth muscle cell over time, from initial commitment of the cell to a specific fate, to the fully functional differentiated cell. A vascular smooth muscle cell is a non-striated, elongated, spindle-shaped cell found lining the blood vessels.
Identifier: GO:0097084
Synonyms: vascular smooth muscle cell development
Parent terms: is a muscle cell development; part of vascular associated smooth muscle cell differentiation
Child terms with annotated genes: cardiac vascular smooth muscle cell development (2)
Aspect: biological process
Evidence codes: IEA electronic annotation; IEP expression pattern; ISS sequence or structural similarity

Genes annotated directly (7):
- ADM (adrenomedullin): involved in, IEA
- EDNRA (endothelin receptor type A): involved in, IEA
- EFEMP2 (EGF-like fibulin extracellular matrix protein 2): involved in, ISS; IEA
- ENG (endoglin): involved in, ISS (occurs in great vessel of heart); IEA
- HES1 (hes family bHLH transcription factor 1): involved in, ISS; IEA
- HEY2 (hes related family bHLH transcription factor with YRPW motif 2): involved in, IEP PMID:15821257
- RAMP2 (receptor activity modifying protein 2): involved in, ISS

Further genes annotated to more specific terms (2):
NOTCH1, VEGFA
